microRNA set: regulation of cardiac conduction (GO:1903779)
Species: Mus musculus
Database: miEAA, GO Annotations indirect mature

microRNAs (10):
mmu-miR-377-3p mmu-miR-466i-5p mmu-miR-3095-5p mmu-miR-466l-5p mmu-miR-9-5p mmu-miR-5135 mmu-miR-693-3p mmu-miR-466d-5p mmu-miR-125b-1-3p mmu-miR-466k
